Gene list: tumorinitiating
Species: Homo sapiens
Database: Harmonizome dataset GeneRIF Biological Term Annotations
Set type: biological term
Association: gene-biological term associations from literature-supported statements describing functions of genes
Measurement: association by literature curation

Genes (60):
- ABCB1 (ATP binding cassette subfamily B member 1)
- ALDH1A1 (aldehyde dehydrogenase 1 family member A1)
- ANXA7 (annexin A7)
- ATG4A (autophagy related 4A cysteine peptidase)
- AURKB (aurora kinase B)
- BMI1 (BMI1 proto-oncogene, polycomb ring finger)
- CCND1 (cyclin D1)
- CD24 (CD24 molecule)
- CD34 (CD34 molecule)
- CD44 (CD44 molecule (IN blood group))
- CNTFR (ciliary neurotrophic factor receptor)
- CXCL1 (C-X-C motif chemokine ligand 1)
- CXCL8 (C-X-C motif chemokine ligand 8)
- DACH1 (dachshund family transcription factor 1)
- DHH (desert hedgehog signaling molecule)
- EPCAM (epithelial cell adhesion molecule)
- ESR1 (estrogen receptor 1)
- FGFR2 (fibroblast growth factor receptor 2)
- FUT4 (fucosyltransferase 4)
- GATA4 (GATA binding protein 4)
- GDF15 (growth differentiation factor 15)
- GLDC (glycine decarboxylase)
- H2BC15 (H2B clustered histone 15)
- ID4 (inhibitor of DNA binding 4)
- IHH (Indian hedgehog signaling molecule)
- KIT (KIT proto-oncogene, receptor tyrosine kinase)
- KLF9 (KLF transcription factor 9)
- KRAS (KRas proto-oncogene, GTPase)
- LEF1 (lymphoid enhancer binding factor 1)
- LEPR (leptin receptor)
- MELTF (melanotransferrin)
- MIR140 (microRNA 140)
- MIR142 (microRNA 142)
- MIR30A (microRNA 30a)
- MIR34C (microRNA 34c)
- MYC (MYC proto-oncogene, bHLH transcription factor)
- MYD88 (MYD88 innate immune signal transduction adaptor)
- NANOG (Nanog homeobox)
- NGFR (nerve growth factor receptor)
- NOTCH1 (notch receptor 1)
- NTS (neurotensin)
- PDPN (podoplanin)
- PLK1 (polo like kinase 1)
- POU5F1 (POU class 5 homeobox 1)
- PRKCI (protein kinase C iota)
- PROM1 (prominin 1)
- RAB15 (RAB15, member RAS oncogene family)
- RIPOR2 (RHO family interacting cell polarization regulator 2)
- RPS6KA1 (ribosomal protein S6 kinase A1)
- SCD (stearoyl-CoA desaturase)
- SHH (sonic hedgehog signaling molecule)
- SLC27A3 (solute carrier family 27 member 3)
- SOX2 (SRY-box transcription factor 2)
- STAT3 (signal transducer and activator of transcription 3)
- TCF7L2 (transcription factor 7 like 2)
- THY1 (Thy-1 cell surface antigen)
- TP53 (tumor protein p53)
- TRRAP (transformation/transcription domain associated protein)
- WNT1 (Wnt family member 1)
- YBX1 (Y-box binding protein 1)
